RMHR
Caenorhabditis elegans, Alliance of Genome Resources curated wild-type expression

Ring motor neuron/interneuron

Identifier: WBbt:0005009
Parent terms: is a head neuron; is a RMH; part of ventral ganglion (ant)

Genes expressed here (30):
- lim-4 (LIM/homeobox protein lim-4): (L4 larva Ce, in situ reporter) PMID:32814896
- ceh-74 (Homeobox domain-containing protein): (L4 larva Ce, in situ reporter) PMID:32814896
- ceh-38 (Homeobox protein ceh-38;One cut domain family member): (L4 larva Ce, in situ reporter) PMID:32814896
- ser-1 (G-protein coupled receptors family 1 profile domain-containing protein): (Nematoda Life Stage, in situ reporter) PMID:16890216
- mpz-1 (PDZ domain-containing protein): (Nematoda Life Stage, in situ reporter) PMID:16890216
- lgc-54 (Ligand-Gated ion Channel): (Nematoda Life Stage, in situ reporter) PMID:34388373
- C35E7.11 (Glutamic acid-rich protein-like): (Nematoda Life Stage, in situ reporter) PMID:15693946
- ceh-58 (Homeobox domain-containing protein): (L4 larva Ce, expression assay) PMID:32814896
- ceh-48 (One cut domain family member): (L4 larva Ce, in situ reporter) PMID:32814896
- unc-42 (Homeobox protein unc-42): (L4 larva Ce, expression assay) PMID:32814896; (Nematoda Life Stage, expression assay) PMID:34165428
- ceh-30 (Homeobox protein ceh-30): (L4 larva Ce, in situ reporter) PMID:32814896
- zfh-2 (Zinc Finger and Homeobox;Zinc finger homeobox protein 4;Zinc finger protein): (L4 larva Ce, expression assay) PMID:32814896
- flp-32 (FMRF-Like Peptide): (Nematoda Life Stage, in situ reporter) PMID:33378642
- ceh-100 (Homeobox domain-containing protein): (L4 larva Ce, expression assay) PMID:32814896
- unc-17 (Vesicular acetylcholine transporter unc-17): (Nematoda Life Stage, in situ reporter) PMID:26705699
- zag-1 (Zinc finger E-box-binding homeobox protein zag-1): (Nematoda Life Stage, in situ reporter) PMID:30291162
- lgc-56 (Ligand-Gated ion Channel;Ligand-gated ion channel 50): (Nematoda Life Stage, in situ reporter) PMID:33378642
- ceh-82 (Homeobox domain-containing protein): (L4 larva Ce, in situ reporter) PMID:32814896
- ceh-89 (Homeodomain-only protein): (L4 larva Ce, expression assay) PMID:32814896
- lin-41 (Protein lin-41): (Nematoda Life Stage, expression assay) PMID:35622497
- ceh-88 (Homeobox domain-containing protein): (L4 larva Ce, in situ reporter) PMID:32814896
- ceh-44 (Homeobox protein cut-like ceh-44): (L4 larva Ce, expression assay) PMID:32814896
- cho-1 (High-affinity choline transporter 1): (Nematoda Life Stage, in situ reporter) PMID:26705699
- ceh-32 (Homeobox protein ceh-32): (L4 larva Ce, expression assay) PMID:32814896
- sem-2 (Transcription factor sem-2): (larva Ce, RNA in situ) PMID:26153233; (adult Ce, RNA in situ) PMID:26153233
- dop-6 (G-protein coupled receptors family 1 profile domain-containing protein): (Nematoda Life Stage, in situ reporter) PMID:33378642
- unc-47 (Vesicular GABA transporter): (Nematoda Life Stage, in situ reporter) PMID:27740909
- ceh-41 (Homeobox domain-containing protein): (L4 larva Ce, in situ reporter) PMID:32814896
- ceh-21 (Homeobox protein ceh-21): (L4 larva Ce, in situ reporter) PMID:32814896
- ceh-39 (Homeobox protein ceh-39): (L4 larva Ce, in situ reporter) PMID:32814896
